Gene list: MP:0002229 neurodegeneration
Species: Mus musculus
Database: Enrichr library MGI Mammalian Phenotype 2017
Set type: genes associated with a phenotype

Genes (48):
- Ntrk2 (neurotrophic tyrosine kinase, receptor, type 2)
- Fig4 (FIG4 phosphoinositide 5-phosphatase)
- Slc12a6 (solute carrier family 12, member 6)
- Clcn2 (chloride channel, voltage-sensitive 2)
- Dst (dystonin)
- Prnp (prion protein)
- Ptbp2 (polypyrimidine tract binding protein 2)
- Scarb2 (scavenger receptor class B, member 2)
- Trim2 (tripartite motif-containing 2)
- Tor1a (torsin family 1, member A (torsin A))
- Ndufs4 (NADH:ubiquinone oxidoreductase core subunit S4)
- Stxbp1 (syntaxin binding protein 1)
- Hap1 (huntingtin-associated protein 1)
- Grn (granulin)
- Srr (serine racemase)
- Gcdh (glutaryl-Coenzyme A dehydrogenase)
- Lgi1 (leucine-rich repeat LGI family, member 1)
- Tpp1 (tripeptidyl peptidase I)
- Trp73 (transformation related protein 73)
- Sod2 (superoxide dismutase 2, mitochondrial)
- Sh3tc2 (SH3 domain and tetratricopeptide repeats 2)
- Csf1r (colony stimulating factor 1 receptor)
- Gigyf2 (GRB10 interacting GYF protein 2)
- Ppt1 (palmitoyl-protein thioesterase 1)
- Pla2g6 (phospholipase A2, group VI)
- C11ORF63
- Rb1 (RB transcriptional corepressor 1)
- Lancl1 (LanC (bacterial lantibiotic synthetase component C)-like 1)
- Uchl1 (ubiquitin carboxy-terminal hydrolase L1)
- Oxr1 (oxidation resistance 1)
- Gjc2 (gap junction protein, gamma 2)
- Zfp106 (zinc finger protein 106)
- Inpp4a (inositol polyphosphate-4-phosphatase, type I)
- Slc8a3 (solute carrier family 8 (sodium/calcium exchanger), member 3)
- Als2 (alsin Rho guanine nucleotide exchange factor)
- Cd40lg (CD40 ligand)
- Hprt1 (hypoxanthine phosphoribosyltransferase 1)
- Slc33a1 (solute carrier family 33 (acetyl-CoA transporter), member 1)
- Clcn7 (chloride channel, voltage-sensitive 7)
- Aga (aspartylglucosaminidase)
- Fshr (follicle stimulating hormone receptor)
- Ttpa (tocopherol (alpha) transfer protein)
- Marchf7 (membrane associated ring-CH-type finger 7)
- Atxn3 (ataxin 3)
- Plp1 (proteolipid protein (myelin) 1)
- Vegfa (vascular endothelial growth factor A)
- Npc1 (NPC intracellular cholesterol transporter 1)
- Cisd2 (CDGSH iron sulfur domain 2)
